# PLA2G4A

Organism: Homo sapiens
Source: miEAA, miRTarBase mature

microRNAs (40):
- hsa-miR-10a-5p
- hsa-miR-1207-5p
- hsa-miR-1228-3p
- hsa-miR-124-3p
- hsa-miR-146b-5p
- hsa-miR-1827
- hsa-miR-1909-3p
- hsa-miR-2114-5p
- hsa-miR-2115-3p
- hsa-miR-24-3p
- hsa-miR-30a-5p
- hsa-miR-3157-5p
- hsa-miR-342-3p
- hsa-miR-3929
- hsa-miR-4284
- hsa-miR-4310
- hsa-miR-4478
- hsa-miR-449c-5p
- hsa-miR-4649-3p
- hsa-miR-4691-3p
- hsa-miR-4711-5p
- hsa-miR-4738-3p
- hsa-miR-4755-3p
- hsa-miR-4763-3p
- hsa-miR-485-5p
- hsa-miR-548av-3p
- hsa-miR-5588-3p
- hsa-miR-5690
- hsa-miR-665
- hsa-miR-6722-3p
- hsa-miR-6746-5p
- hsa-miR-6771-5p
- hsa-miR-6783-5p
- hsa-miR-6808-5p
- hsa-miR-6884-5p
- hsa-miR-6893-5p
- hsa-miR-7157-5p
- hsa-miR-7160-5p
- hsa-miR-7977
- hsa-miR-940
